Organism: Xenopus tropicalis
Source: Alliance of Genome Resources disease annotations
Evidence codes: IEA electronic annotation

Associated genes (12):
- ror1 (receptor tyrosine kinase-like orphan receptor 1): implicated via orthology, IEA based on ROR1 (Hsa)
- stat3 (signal transducer and activator of transcription 3 gene 1): marker via orthology, IEA based on STAT3 (Hsa)
- myc (MYC proto-oncogene, bHLH transcription factor): marker via orthology, IEA based on MYC (Hsa)
- cd79b (CD79b molecule): implicated via orthology, IEA based on CD79B (Hsa)
- ptpn22 (protein tyrosine phosphatase non-receptor type 22): implicated via orthology, IEA based on PTPN22 (Hsa) | marker via orthology, IEA based on PTPN22 (Hsa)
- cd86 (T-lymphocyte activation antigen CD86): implicated via orthology, IEA based on CD86 (Hsa)
- stat3.2 (signal transducer and activator of transcription 3, gene 2): marker via orthology, IEA based on STAT3 (Hsa)
- ak3 (adenylate kinase 3): marker via orthology, IEA based on AK3 (Hsa)
- tnfsf13 (TNF superfamily member 13): implicated via orthology, IEA based on TNFSF13 (Hsa)
- irf4 (interferon regulatory factor 4): implicated via orthology, IEA based on IRF4 (Hsa)
- cd40lg (CD40 ligand (TNF superfamily, member 5, hyper-IgM syndrome)): marker via orthology, IEA based on CD40LG (Hsa)
- pon2 (paraoxonase 2): implicated via orthology, IEA based on PON1 (Hsa)

Further genes annotated to more specific terms (2):
- gpx1 (glutathione peroxidase 1)
- jak3 (Janus kinase 3 (a protein tyrosine kinase, leukocyte))

Disease: chronic lymphocytic leukemia
A lymphocytic leukemia characterized by over production of B-cells and their accumulation in bone marrow and blood.
Identifier: DOID:1040
Synonyms: B-cell chronic lymphocytic leukaemia; chronic lymphatic leukaemia; chronic lymphatic leukemia; chronic lymphocytic leukaemia; chronic lymphoid leukemia; CLL
Parent terms: is a lymphoma; is a lymphoid leukemia
Child terms with annotated genes: prolymphocytic leukemia (1); hairy cell leukemia (1)
